Organism: Gallus gallus
Source: Gene Ontology annotations
Aspect: cellular component
Further genes annotated only to more specific terms: 570
Evidence codes: IBA biological aspect of ancestor; IEA electronic annotation; ISS sequence or structural similarity

Genes annotated directly (3):
- HSPA8 (heat shock protein family A (Hsp70) member 8): part of, IEA; ISS
- RBMS1 (RNA binding motif single stranded interacting protein 1): part of, IEA; IBA
- RBMS3 (RNA binding motif single stranded interacting protein 3): part of, IEA; IBA

Genes annotated directly: part of, IEA (66):
A0A8V0ZBY8, A0A8V0ZR07, ACTN4, AGO2, AKAP8L, BOP1, BRCA1, CASC3, CBX1, CBX5, DDX1, EEFSEC, ELAVL1, ELAVL2, ELAVL4, EPRS, FMR1, GAPDH, GTF3C1, HDAC1, HNRNPA3, HNRNPAB, HNRNPD, HSF1, IGF2BP1,
ILF2, JAKMIP1, JARID2, JMJD6, KDM5B, LARP6, LARP6L, LARP7, LOC101749377, LRPPRC, LRRK2, MRPL41, MRPS5, MVP, NFATC2, NSRP1, NUP62CL, NUP98, PHAX, RPL4, RPL5, RPL7, RPL7A, RPLP0, RPS2,
RPS3A, RPS6, RPS7, SLIRP, SNRNP35, SSB, SUZ12, TDRD1, TDRD7, XPO1, XRCC5, YBX1, YY2, ZC3H14, ZC3H18, ZNF827

Genes annotated directly: part of, IBA (24):
- CELF1 (CUGBP Elav-like family member 1)
- CELF2 (CUGBP Elav-like family member 2)
- CELF3 (CUGBP Elav-like family member 3)
- CELF4 (CUGBP Elav-like family member 4)
- CELF5 (CUGBP Elav-like family member 5)
- CELF6 (CUGBP Elav-like family member 6)
- DDX17 (DEAD-box helicase 17)
- EEF2 (eukaryotic translation elongation factor 2)
- EFL1 (elongation factor like GTPase 1)
- ESRP1 (epithelial splicing regulatory protein 1)
- ESRP2 (epithelial splicing regulatory protein 2)
- GRSF1 (G-rich RNA sequence binding factor 1)
- HNRNPH1
- HNRNPH3
- HNRNPM
- LOC121107541 (CUGBP Elav-like family member 3)
- MYEF2 (myelin expression factor 2)
- NPM1 (nucleophosmin)
- PABPC1 (poly(A) binding protein cytoplasmic 1)
- PABPC1L (poly(A) binding protein cytoplasmic 1 like)
- PIH1D2 (PIH1 domain containing 2)
- RBM12 (RNA binding motif protein 12)
- RBMS2 (RNA binding motif single stranded interacting protein 2)
- SECISBP2L (SECIS binding protein 2 like)

Genes annotated directly: part of, IBA; IEA (5):
DDX5, HNRNPU, PABPC4, SECISBP2, TROVE2

Genes annotated directly: part of, ISS (4):
HNRNPKL TOP2B XRCC6 TOP2A

GO term: ribonucleoprotein complex
A macromolecular complex that contains both RNA and protein molecules.
Identifier: GO:1990904
Synonyms: protein-RNA complex; RNA-protein complex; RNP
Parent terms: is a protein-containing complex
Child terms with annotated genes: spliceosomal complex (136); telomerase holoenzyme complex (13); sno(s)RNA-containing ribonucleoprotein complex (17); small nuclear ribonucleoprotein complex (60); ribonuclease P complex (8); preribosome (82); RNAi effector complex (190); multi-eIF complex (2); ribosomal subunit (123); signal recognition particle (8); pre-snoRNP complex (5); cytosolic translation preinitiation complex (17); histone pre-mRNA 3'end processing complex (4); TERT-RMRP complex (1)
